Organism: Bos taurus
Source: Gene Ontology annotations
Aspect: cellular component
Evidence codes: IEA electronic annotation

Genes annotated directly (1):
- TXNRD1: part of, IEA

GO term: thioredoxin-disulfide reductase complex
A protein complex which is capable of thioredoxin-disulfide reductase activity.
Identifier: GO:1902515
Parent terms: is a oxidoreductase complex
